Organism: Drosophila melanogaster
Source: FlyBase phenotype annotations (phenotypic class, or the anatomical structure affected)

Genes whose perturbation gives this phenotype (5):
- park (parkin): park<1> (decreased number) PMID:34244144
- EndoB (Endophilin B): EndoB<4> (adult stage, decreased number) PMID:34933093
- Rab32 (Rab32): Rab32<unspecified> PMID:23395371
- iPLA2-VIA (calcium-independent phospholipase A2 VIA): iPLA2-VIA<null> (progressive) PMID:31548400
- Pink1 (PTEN-induced putative kinase 1): Pink1<B9> PMID:21151955; Pink1<B9> (decreased number) PMID:38092273; Pink1<B9> (decreased number) PMID:34244144

Phenotype: dopaminergic PPM1 neuron
Dopaminergic neuron whose cell body is located in a small cluster along the dorsoventral midline of the posterior superior medial protocerebrum of the adult brain.
Identifier: FBbt:00100216
Synonyms: PPM1; PPM1 cluster neuron; protocerebral posteriomedial dopaminergic neuron 1; protocerebral posterior medial dopaminergic neuron 1; TH-positive posterior medial cluster 1 neuron
Parent terms: is a supraesophageal ganglion neuron; is a adult dopaminergic neuron; is a adult CNS neuron; part of adult brain
